Organism: Homo sapiens
Source: miEAA, NPInter mature

microRNAs (1):
- hsa-miR-106a-3p

microRNA set: RP11-2L4.1
